Organism: Homo sapiens
Source: Enrichr library Achilles fitness
Set type: genes whose shRNA knockdown changes the fitness of a cancer cell line more than in other lines
Resource: http://www.broadinstitute.org/achilles

Fitness increased (69):
- ADAR (adenosine deaminase RNA specific)
- ADH1A (alcohol dehydrogenase 1A (class I), alpha polypeptide)
- ADPRHL1 (ADP-ribosylhydrolase like 1)
- ASF1B (anti-silencing function 1B histone chaperone)
- CALML5 (calmodulin like 5)
- CAPN11 (calpain 11)
- COL4A2 (collagen type IV alpha 2 chain)
- CPA6 (carboxypeptidase A6)
- CTSH (cathepsin H)
- DLX6 (distal-less homeobox 6)
- ELOB (elongin B)
- ERBIN (erbb2 interacting protein)
- ESRRA (estrogen related receptor alpha)
- EXOSC2 (exosome component 2)
- GGT2P (gamma-glutamyltransferase 2, pseudogene)
- GGT3P (gamma-glutamyltransferase 3 pseudogene)
- GGTLC1 (gamma-glutamyltransferase light chain 1)
- GGTLC2 (gamma-glutamyltransferase light chain 2)
- GJA4 (gap junction protein alpha 4)
- GTF2A1L (general transcription factor IIA subunit 1 like)
- HNRNPA1 (heterogeneous nuclear ribonucleoprotein A1)
- HNRNPA1L2 (heterogeneous nuclear ribonucleoprotein A1 like 2)
- HNRNPA1P10 (heterogeneous nuclear ribonucleoprotein A1 pseudogene 10)
- HNRNPK (heterogeneous nuclear ribonucleoprotein K)
- IFNA2 (interferon alpha 2)
- KCNB2 (potassium voltage-gated channel subfamily B member 2)
- KIR2DS4 (killer cell immunoglobulin like receptor, two Ig domains and short cytoplasmic tail 4 (gene/pseudogene))
- LGSN (lengsin, lens protein with glutamine synthetase domain)
- LTK (leukocyte receptor tyrosine kinase)
- MED9 (mediator complex subunit 9)
- MPG (N-methylpurine DNA glycosylase)
- MT1F (metallothionein 1F)
- MTMR14 (myotubularin related protein 14)
- MYOC (myocilin)
- NAAA (N-acylethanolamine acid amidase)
- NCBP2 (nuclear cap binding protein subunit 2)
- NFKBIA (NFKB inhibitor alpha)
- NLK (nemo like kinase)
- NME6 (NME/NM23 nucleoside diphosphate kinase 6)
- NRIP3 (nuclear receptor interacting protein 3)
- OPN1MW (opsin 1, medium wave sensitive)
- OPN1MW2 (opsin 1, medium wave sensitive 2)
- PDE6C (phosphodiesterase 6C)
- PKN3 (protein kinase N3)
- POMC (proopiomelanocortin)
- PRPF8 (pre-mRNA processing factor 8)
- PTPN1 (protein tyrosine phosphatase non-receptor type 1)
- PUF60 (poly(U) binding splicing factor 60)
- RABIF (RAB interacting factor)
- RBM15 (RNA binding motif protein 15)
- RDH8 (retinol dehydrogenase 8)
- RGL4 (ral guanine nucleotide dissociation stimulator like 4)
- SFXN1 (sideroflexin 1)
- SHLD2 (shieldin complex subunit 2)
- SHLD2P1 (shieldin complex subunit 2 pseudogene 1)
- SHLD2P3 (shieldin complex subunit 2 pseudogene 3)
- SLC25A15 (solute carrier family 25 member 15)
- SLC30A7 (solute carrier family 30 member 7)
- SPR (sepiapterin reductase)
- TBX3 (T-box transcription factor 3)
- TCF3 (transcription factor 3)
- TDRD9 (tudor domain containing 9)
- TMEM14A (transmembrane protein 14A)
- TP53 (tumor protein p53)
- ULBP3 (UL16 binding protein 3)
- USP34 (ubiquitin specific peptidase 34)
- YPEL2 (yippee like 2)
- ZMYND11 (zinc finger MYND-type containing 11)
- ZNF141 (zinc finger protein 141)

Fitness decreased (64):
RPL36A-HNRNPH2 SRRT CKAP5 METAP2 LYPLAL1 SLCO1B1 NPY4R AMY2B SLC25A12 KRR1 FBXW4P1 RRAGC OR7E5P MAP3K13 RIPK1 HAUS1 SCD TEC SMARCA4 CD58 PAFAH1B1 POLR3G PRDX1 HNRNPH2 PAK2
RBBP4 APAF1 FBXW2 SPOCK3 DDX52 PRCP PPIE TBC1D2B SCAP UTP4 RC3H2 PSMC2 NAA38 AKNA ST13P4 URI1 OPN5 CXCR6 VN1R1 AP3M2 TWF1 CHFR SEM1 POP7 ACSL3
PDE6B USP7 LEO1 SCNN1G FZD3 ARF4 NUP205 LEPROT HSD17B11 CHD1 IFT27 CLDN18 SCN1A SMC1A

Set: HEYA8-ovary
